# tick-borne encephalitis

Organism: Danio rerio
Source: Alliance of Genome Resources disease annotations
Evidence codes: IEA electronic annotation

A viral infectious disease that results in inflammation located in brain, has material basis in Tick-borne encephalitis virus (Orthoflavivirus encephalitidis), which is transmitted by Ixodes ticks. The infection has symptom drowsiness, has symptom confusion, has symptom sensory disturbances, and has symptom paralysis.

Associated genes (2):
- cd40 (CD40 molecule, TNF receptor superfamily member 5): marker via orthology, IEA based on CD40 (Hsa)
- cd40lg (CD40 ligand): marker via orthology, IEA based on CD40LG (Hsa)

Identifier: DOID:0050175
Synonyms: Central European encephalitis; European Tick Borne Encephalitis; Far Eastern Russian Encephalitis; Far Eastern TBE; Louping Ill Encephalitis; Russian Spring Summer Encephalitis
Parent terms: is a Tick-Borne Diseases; is a Flavivirus Infections; is a Arbovirus Encephalitis
